# hsa-miR-452

Organism: Homo sapiens
Source: Harmonizome dataset TargetScan Predicted Nonconserved microRNA Targets
Set type: microRNA
Association: target gene-microRNA associations predicted using nonconserved miRNA seed sequences
Measurement: association by computational motif search

microRNA 452. microRNAs (miRNAs) are short (20-24 nt) non-coding RNAs that are involved in post-transcriptional regulation of gene expression in multicellular organisms by affecting both the stability and translation of mRNAs. miRNAs are transcribed by RNA polymerase II as part of capped and polyadenylated primary transcripts (pri-miRNAs) that can be either protein-coding or non-coding. The primary transcript is cleaved by the Drosha ribonuclease III enzyme to produce an approximately 70-nt stem-loop precursor miRNA (pre-miRNA), which is further cleaved by the cytoplasmic Dicer ribonuclease to generate the mature miRNA and antisense miRNA star (miRNA*) products. The mature miRNA is incorporated into a RNA-induced silencing complex (RISC), which recognizes target mRNAs through imperfect base pairing with the miRNA and most commonly results in translational inhibition or destabilization of the target mRNA. The RefSeq represents the predicted microRNA stem-loop. [provided by RefSeq, Sep 2009] (NCBI Entrez Gene Database, 574412)

Genes (469):
HAT1, RGS13, DISP2, FAM120A2P, NPHP1, LXN, PNN, IRF8, MBOAT1, APBA3, MORC1, L3HYPDH, EXOSC3, DISC1, TFIP11, KIAA0825, VPS41, OIT3, SP3, LUC7L2, CAGE1, SRD5A3, MTMR6, DNAI7, TSPYL5,
SIPA1L1, DSG3, PLAG1, RTP4, ATIC, CNOT11, BECN1, ST6GAL2, JADE1, BDP1, RBFOX1, SLC27A6, LIMCH1, AHI1, TEKT5, C14orf93, ERI2, TEKT1, IFT56, PPA2, TNS4, TES, ZNF692, INKA2, UFL1,
WDR17, LRRC8B, ESS2, ASCC3, CXCL9, NOC3L, TXNL4A, SPOCK3, SEC61A2, ELOVL5, EML6, LEF1, ZNF557, ANKRD17, BRMS1L, MATCAP1, RPL7, ZNF620, FRA10AC1, SERINC1, HNRNPU, DOCK11, CST2, MAEL, MSTN,
ECM2, RAB42, ZNF644, PRPF39, TOPORS, TRIM7, PGAM5, ASB16-AS1, FAM8A1, CST5, CST4, AKAP5, PLN, LOC728819, PDZRN3, FBXO27, AGMO, ZNF140, NDN, ARHGAP40, ZDHHC21, SF3B1, AARD, YIPF4, PHYH,
ACTR3B, RASGRP1, PRKAR2B, GRAP, TYW5, THUMPD2, CLIP4, MZF1, PLSCR5, ARHGEF10, TMEM235, SERPINI1, POMP, CST1, UGGT2, MAP3K20, ANKRD46, SON, ZNF564, HORMAD1, SERPINB9, LIMS1, DDIT4, DDX4, CYP11B1,
LIG4, SVIL, DUSP9, KCTD4, ATP6V1D, INPP4A, MAP4K5, SLC25A37, MPHOSPH9, ENOX2, FOXR2, PIP4P2, ABCC9, GOT1, ELL3, ZNF516, MOSMO, KCTD15, CREG2, CHORDC1, COL3A1, SERP1, GIN1, RPA2, GGPS1,
BEX2, TERF1, PRKD3, CTSC, PCMTD1, HNRNPA2B1, NKAIN2, BAIAP2L1, CPA6, PCDH7, DNAJA2, ICE2, SNAI2, CCNG2, HIKESHI, SOX15, FAHD1, TMEM232, CLRN1, DIAPH1, CLDN10, GPR22, ADRA1A, NAA16, SUSD1,
MSANTD4, ADAM22, ZNF483, RNGTT, LDLRAD3, UNC13C, NETO1, EFEMP1, DUSP6, GHITM, C21orf91, VBP1, FAM218A, BRWD1, GFM2, DHRS7B, FANCF, TMEM17, CXCR2, HSPA2, UPF1, THAP1, EBF3, CCL23, LENEP,
ZNF471, SMIM12, PABPC3, GABRR1, PABPC1, YWHAE, LCP2, CNIH1, CCR2, SLC22A2, FMN2, KIF20A, GALNS, HAS2, TLL1, TMEM165, GRIN2A, PRR27, NOTCH2NLA, ATP5MC3, FUBP1, MTCL1, CNTRL, TNPO1, LOC100132146,
DBT, ANP32B, MAML2, TMEM126A, STK17A, C3orf70, MRGPRX2, DIPK1A, USP9X, MORN4, TRIM37, VMA22, UGGT1, ZNF584, BRDT, PTPRR, CFHR5, EPS15L1, RPP30, MBP, OLFM3, APTX, C12orf75, GPR82, FAM124B,
ELK4, CCDC190, PTGS1, BRAP, RPS16, CD1E, CD36, TYR, TENT2, TBX1, GMCL1, TDRD6, TNFSF15, TLR1, MYOM1, GPR75, SHC3, HHEX, ZMAT1, IDS, TTC39B, PBRM1, ATG14, CAPN7, STAM2,
ZNF23, CD300A, CDC42, ZNF14, PASK, TOX4, THUMPD1, CENPC, TUBA4A, ATP9B, MACO1, RNASEL, CNTF, RPS4Y1, GARNL3, LRP6, KIF3A, CYP17A1, SLC6A15, SPIN3, NRK, ALG13, NXF5, PPHLN1, AK3,
NUFIP1, ARL13B, PPP1R3D, DNTTIP1, DOCK9, SPART, ARHGEF6, DYSF, PFKM, WDR6, PXK, ADPRS, AGL, RAB11FIP2, SLC18A2, SEC63, RNF146, KLHL9, RFK, DSC2, TRMT11, PURA, NRCAM, DPY19L1, LYRM7,
GPALPP1, SHPRH, SCP2, ARSK, TRDMT1, YTHDF1, SYT10, RNF111, KPNA3, THNSL1, FBXL3, MRPS23, CCDC59, GLDN, POLR2K, TMEM237, SPRY2, BZW1, KBTBD3, TMEM196, ELOB, HCFC2, WBP11, PGRMC2, ZFP1,
CASP14, ZNF627, PLCB4, WDR48, SALL3, TP53BP2, GCNT4, KMT5B, ZC2HC1A, PJA1, SLC5A12, GNPTG, NUDT13, ACTR8, RNF220, EEF1AKMT2, HOMER1, RRP15, ZNF354C, SPMIP2, HECTD2, DDX1, GRIP1, SH3GLB1, SS18L1,
EXOC4, CDK13, USP49, PIWIL4, IFNAR2, CYP51A1, SLC2A3, TIGD3, HERPUD1, CAV1, RPIA, MAP1LC3B, TBC1D23, FGFR1, ZZZ3, MAP1LC3B2, ATF6, CDC40, GPC5, GJA1, LIAS, AGO4, ATP6V1G1, MICU3, AEBP2,
ETV1, CREB3L2, PTGS2, TACC1, DCUN1D5, SEL1L2, CASD1, MAPKAPK5, LRRC10, GRIA4, VWA5A, KSR1, TBC1D2, ACTR2, ASCC1, ZNF142, CCNO, PTPRJ, SAR1A, SH3TC2, WRN, PLEKHG1, PSMA8, FGF23, NUP214,
NPEPPS, FYB2, FARP1, DCLK1, SLC25A26, ZFR, GTF3C3, OOSP2, TENT4B, BBIP1, MTFR1, SYPL1, PLRG1, EREG, ZNF292, SGO1, ARMCX3, ZNF90, MACIR, LRRC7, SECISBP2L, ALG2, PDP2, KLF8, TMX1,
SERBP1, NIBAN1, GPRIN3, KLRD1, STAT5A, RBM47, ITPR1, NEDD9, POLD3, CATSPERT, TMPRSS2, HEPACAM2, AWAT2, CHRNA5, REP15, HADHB, EGFR, CKS2, NSD3

Link: http://www.targetscan.org/cgi-bin/targetscan/vert_70/targetscan.cgi?mirg=hsa-miR-452
